# paraxial mesoderm formation

Organism: Mus musculus
Source: miEAA, miRPathDB GO Biological process mature

microRNAs (1):
mmu-miR-16-5p
